Gene list: cul5
Organism: Homo sapiens
Source: Harmonizome dataset GeneRIF Biological Term Annotations
Set type: biological term
Association: gene-biological term associations from literature-supported statements describing functions of genes
Measurement: association by literature curation
cullin 5.  (NCBI Entrez Gene Database, 8065)

Genes (13):
- APOBEC3G (apolipoprotein B mRNA editing enzyme catalytic subunit 3G)
- BCAR1 (BCAR1 scaffold protein, Cas family member)
- CBFB (core-binding factor subunit beta)
- CUL5 (cullin 5)
- DAB1 (DAB adaptor protein 1)
- ELOB (elongin B)
- ELOC (elongin C)
- MIR19A (microRNA 19a)
- NPAT (nuclear protein, coactivator of histone transcription)
- PPP2R1B (protein phosphatase 2 scaffold subunit Abeta)
- RBX1 (ring-box 1)
- TP53 (tumor protein p53)
- TSG101 (tumor susceptibility 101)
